Fatty acid elongase complex
Homo sapiens, Enrichr library Jensen COMPARTMENTS

Set type: proteins located in a subcellular compartment
Resource: http://compartments.jensenlab.org/

Genes (38):
ACACA, ACLY, AKT2, ATIC, B4GALNT2, BSCL2, CLP1, COASY, CPT1A, CRTC2, CTBP2, DECR1, ELOVL1, ELOVL2, ELOVL3, ELOVL4, ELOVL5, ELOVL6, ELOVL7, FADS1, FASN, FOXO1, G6PC1, GPAA1, HACD1,
LEP, MLX, MLXIPL, MSMO1, PCK1, PIGK, PIGT, PIGU, PPARA, RICTOR, SCD, SCD5, SLC34A1
